# regulation of mitochondrial electron transport, NADH to ubiquinone

Organism: Drosophila melanogaster
Source: Gene Ontology annotations
Aspect: biological process
Evidence codes: IGI genetic interaction

Any process that modulates the frequency, rate or extent of mitochondrial electron transport, NADH to ubiquinone.

Genes annotated directly (1):
- Pink1 (PTEN-induced putative kinase 1): involved in, IGI with ND-42 PMID:24652937; IGI with ND-42 PMID:25412178

Further genes annotated to more specific terms (3):
IscU, DJ-1alpha, MAPk-Ak2

Identifier: GO:1902956
Synonyms: regulation of oxidative phosphorylation, NADH to ubiquinone
Parent terms: is a regulation of aerobic respiration
Regulates: regulates mitochondrial electron transport, NADH to ubiquinone
Child terms with annotated genes: negative regulation of mitochondrial electron transport, NADH to ubiquinone (1); positive regulation of mitochondrial electron transport, NADH to ubiquinone (2)
